Gene list: phosphatidylinositol phosphate binding (GO:1901981)
Species: Caenorhabditis elegans
Database: WormEnrichr library GO Molecular Function AutoRIF Predicted zscore
Set type: genes predicted for the term from their co-expression with genes already linked to it

Genes (200):
adm-2, aex-3, ark-1, atf-7, B0546.3, bam-2, bug-1, C24A8.6, C29H12.6, camt-1, cbp-1, cebp-1, cfi-1, ckk-1, ckr-2, clp-4, cls-3, cpna-5, csk-1, daf-1, daf-19, daf-2, daf-4, daf-5, daf-8,
dgk-1, dgk-3, dgk-4, DH11.5, dip-2, dkf-2, dop-5, dpy-21, egl-10, egl-27, egl-4, egl-8, ehs-1, etr-1, F07C6.4, F10E7.9, F25F8.1, F26F12.3, F28C1.3, F28E10.1, F33G12.6, F39C12.1, F53A2.9, F53C11.5, F53C3.5,
F53C3.6, F54C8.6, F57A8.1, fbxl-1, fmil-1, fnip-2, frl-1, frm-1, frm-7, gbb-1, gid-2, gpa-7, gpb-1, gpcp-1, grk-1, grk-2, hda-4, hif-1, hmr-1, ipla-2, ist-1, jac-1, jip-1, jnk-1, K02A6.3,
K05F1.6, K09F5.6, K09F6.10, K09F6.9, K10C3.4, klc-2, lat-1, let-526, let-765, lin-14, lin-59, lrp-2, lst-6, M02E1.1, M03C11.1, madd-2, magi-1, mef-2, mgl-2, mgl-3, mig-38, miz-1, mnk-1, mpz-1, mtm-3,
nca-2, ncl-1, nhl-2, nhl-3, nhr-1, nhr-20, nhr-4, nhr-88, nlr-1, nog-1, nrx-1, olrn-1, pac-1, par-1, pde-3, pdfr-1, pdzd-8, phkb-1, pis-1, pitp-1, pkc-1, plc-1, plx-1, plx-2, pqn-41,
ptp-1, ptp-3, qui-1, R04E5.8, R06C1.6, rbc-1, rbf-1, rgs-6, rig-1, rig-4, rin-1, rpi-2, rpm-1, rrf-2, sam-10, sax-7, scrm-1, ser-3, set-16, siah-1, sipa-1, sma-9, snx-27, spc-1, ssl-1,
sup-37, syd-1, syx-2, T04C9.1, T28B11.1, tax-6, tbc-14, tbc-8, ten-1, toca-1, toe-4, tol-1, tps-1, trk-1, trp-2, tub-2, twk-2, unc-10, unc-103, unc-13, unc-16, unc-2, unc-26, unc-33, unc-34,
unc-44, unc-51, unc-53, unc-70, unc-73, unc-79, unc-94, vab-1, vhp-1, vps-50, W06H8.6, wdfy-3, wnk-1, Y32H12A.8, Y39G10AR.11, Y43F8C.3, Y50D7A.8, Y54G2A.26, Y57G11C.18, Y97E10AR.1, zag-1, ZC443.3, zfh-2, zfp-1, zoo-1
